Cell type: Gonadotrope, Pituitary
Species: Homo sapiens
Database: CellMarker 2.0
Cell Ontology: CL:0000437
Papers: Single nucleus transcriptome and chromatin accessibility of postmortem human pituitaries reveal diverse stem cell regulatory mechanisms. Cell reports 2022 (PMID 35263594)
Tissue: Pituitary
Condition: normal

Marker genes (3):
- GNRHR (gonadotropin releasing hormone receptor): experiment (PMID 35263594)
- LHB (luteinizing hormone subunit beta): experiment (PMID 35263594)
- FSHB (follicle stimulating hormone subunit beta): experiment (PMID 35263594)
